Organism: Mus musculus
Source: Mouse Genome Informatics, Mammalian Phenotype annotations of single-gene genotypes

Genes whose perturbation gives this phenotype (14):
- Apoa2 (apolipoprotein A-II): Apoa2<c>/Apoa2<c> PMID:1683229; Apoa2<b>/Apoa2<b> PMID:1683229; Apoa2<a>/Apoa2<a> PMID:1683229
- Nckap1l (NCK associated protein 1 like): Nckap1l<m1Iri>/Nckap1l<m1Iri> PMID:19015308
- Apcs (amyloid P component, serum): Apcs<tm1Smae>/Apcs<tm1Smae> PMID:9389795
- Ctsl (cathepsin L): Ctsl<tm1Cptr>/Ctsl<tm1Cptr> PMID:17068745
- App (amyloid beta precursor protein): App<tm2.1Tcs>/App<tm2.1Tcs> PMID:24728269; App<tm3.1Tcs>/App<tm3.1Tcs> PMID:24728269
- Ctsb (cathepsin B): Ctsb<tm1Jde>/Ctsb<tm1Jde> PMID:17068745
- Ttr (transthyretin): Ttr<tm1.1Smoc>/? PMID:29360446
- Mme (membrane metallo endopeptidase): Mme<tm1Cge>/Mme<tm1Cge> PMID:15615772
- Dysf (dysferlin): Dysf<tm1.1Mdcb>/Dysf<tm1.1Mdcb> PMID:30292141
- Cst3 (cystatin C): Cst3<tm1(CST3*L68Q)Cnw>/Cst3<+> PMID:24500719
- Relb (Relb proto-oncogene, NFKB subunit): Relb<tm1Brv>/Relb<tm1Brv> PMID:7834753
- Il2 (interleukin 2): Il2<tm1Hor>/Il2<tm1Hor> PMID:8402910
- Zdhhc13 (zinc finger, DHHC domain containing 13): Zdhhc13<skc4>/Zdhhc13<skc4> PMID:20548961
- Ctsk (cathepsin K): Ctsk<tm1Psa>/Ctsk<tm1Psa> PMID:17068745

Further genes annotated to more specific terms (15):
Sorl1, Nr1h2, Cfh, Pin1, Cav1, Sorcs1, Zbtb20, Ldlr, Apoe, Ide, Pitrm1, Trib2, Flot1, Csf1, Psap

Phenotype: amyloidosis
an accumulation of extracellular amyloid deposits in tissues of the body
Identifier: MP:0000604
Synonyms: increased amyloid deposition
Parent terms: is a abnormal amyloid deposition
Child terms with annotated genes: amyloid beta deposits (16)
